Top 437 positive hits from genome-wide CRISPR screen for SARS-CoV-2 for 37 deg C from Schneider et al.
Homo sapiens, Enrichr library COVID-19 Related Gene Sets 2021

Set type: gene sets from coronavirus studies: infection signatures, host interactors and screen hits
Resource: https://maayanlab.cloud/covid19/

Genes (416):
SCD LDLR GSTT2B MPPED1 DHX36 GTF2H4 MGAT3 TMEM106B CAPN2 GTPBP1 CSNK2B GPHRB MAPK1 TFPT CNOT4 KLF5 UBE3D TMEM191C SUPT7L HNF4A XKR3 DEGS1 RAC2 CCDC117 YIPF4
TXNDC2 MED10 MBTPS2 USP18 ZBBX PYROXD1 TXNRD2 TBX1 TADA1 SUSD1 KDM8 OGFR HS2ST1 OR4F3 ATP2C1 SUPT3H AMER1 CIAO1 GTF3C4 CABIN1 DNAJA1 BCAT1 KLHL22 RHOB SALL1
VAC14 CHCHD10 NEFH ENTREP3 COG8 TDRD9 PMF1-BGLAP COG5 PTAR1 LRRC74B SIAH1 CHTF8 DEPDC5 RTCB PIGP ACSL4 EIF3M BAIAP2L2 CTBP1 PIWIL3 LRRC3B GAL3ST1 MICALL1 IFT27 PHF21B
VPS33B GP1BB SUN2 LUC7L2 EXOC4 ELFN2 RPS3 PATZ1 URB1 SDF2L1 USP24 GNA12 GRWD1 ATP13A3 SH3YL1 TOP3B RAB35 RAC1 UCHL5 UPK3A BRAT1 CFAP20 WRAP53 GSC2 DGCR6
PRAME OSM SAP25 DUSP18 ARF1 ATP11A KIAA1671 ELMO2 GGA1 COG4 CNOT10 LCMT1 ASCC3 EXOC2 RFX6 SAR1A JMJD6 NBN MTF1 MIF PRODH TAF5L MBNL3 TSC2 ZNF511
ZNRF3 SNRNP40 DERL3 EXTL3 ELOVL1 FAM13A DGCR2 EIF4E2 SLC30A1 CLEC16A INO80C RIC1 LZTR1 UBN2 SCAF8 EXT1 MGAT1 JTB CTSL APOL5 PYGO2 CRYBB3 SCAP CLDN25 GRAP2
CYB5R3 SEC14L1 SLC35B2 B3GAT3 PCYT2 VPREB1 SH3BGRL CECR2 DOHH WDR73 RAB6A MED18 PIGA COG2 VRK1 TSPY2 SUSD2 KCTD17 EXOC8 AHR FZR1 MPND GUCD1 OSBP2 CDX2
ZBTB7B DGCR8 SERPIND1 KDELR3 LIMK2 ALG6 RNH1 TRAPPC13 SREBF2 SEC24C PRKDC HSCB FAM204A MEI1 ILK PIGX MED12 NSG1 XYLT2 TRABD BLTP1 TOE1 PGGT1B SRSF5 GAS2L1
CHADL LHFPL7 HERC1 PTX3 CCDC157 APOL1 TTC28 GAB4 GNG5 GPAA1 PTPRS ZFX TRMT44 TRIM28 EP300 NENF CLTCL1 PPP2R1A NDST1 RPP21 RASL10A NCF4 NRIP1 TAF6L RANBP1
RFPL3 PSMB9 CLEC4A TMED10 TSC22D2 PARVB ACE2 OAT TFRC ELOVL5 POLDIP3 PIGC EXOC1 BCL2L13 PLA2G6 QRICH1 MICAL3 ECEL1 RFPL2 GDI2 MBTPS1 SLC25A1 UHMK1 C1QTNF6 NFRKB
CATSPERD ZNF707 SLC16A8 SETDB1 HMOX1 VPREB3 NFKB1 MED15 FURIN OR51A7 SLC5A1 MED6 JAGN1 MVD STK24 TM9SF3 KCNJ4 CCZ1B CREBBP ELF3 GP5 RAB14 PDS5A RTEL1 PICK1
FAM20B UPP2 SEC14L3 NFIC MN1 SLC2A11 GOLGA6L2 HORMAD2 HOXD1 SYN3 ZBTB45 CCT8L2 APOBEC3C GPHRA MSMO1 TRMT61A PIKFYVE DPH3 NCBP2 SPAG11A TTC32 DCAF10 DDX1 CRKL KLF16
RGP1 HEMK2 CORO1B CEPT1 SLC25A18 ATP6V0D2 YDJC B4GALT7 ZMYND8 TAB1 FAH DPH5 GIGYF2 ATE1 TTC4 SMDT1 CLASRP ARV1 PIGT PIGQ ASF1B BTAF1 RFPL1 CSTF2 TRMT5
EXT2 CHEK2 COG3 OR2M7 GLCE FAM227A RPRD1A NAGA RIMBP3C NPC1 CLDN5 TBC1D10A DCPS AP1B1 MED13 MPZL3 HMGCS1 INPP5J BMPR1A PPP2CA COG7 PLEKHA8 VPS26A TSSK2 GPC3
COMT PPCS RNF126 GGNBP2 MFNG THAP7 EGLN1 CARD10 TMC8 MED23 PDCL P2RX6 SLC39A9 ST6GAL1 TRIM36 ZBTB7A PARP1 ANKH SLC33A1 ZNF74 TMED2 HIRA CHRNB4 NCAPG2 SEC14L2
PARVG SAMD4B ADO MED24 DGCR6L TOM1 ARMC5 PNO1 CSK DRICH1 CRYBB2 LYAR YRDC HTRA2 SYNGR1 SAFB YAP1 KIAA0930 TMEM41B WDR26 SSB NCOA7 WDR81 CYTH4 WFS1
APOL2 UGP2 B3GALT6 PPP2R2A NIPAL3 PGAP2 RAB10 ACTR5 PDS5B MED16 AHCY XPO5 KIF4A IL17RA FLVCR1 EWSR1
